# Hoxa1 (homeobox A1)

Organism: Mus musculus
Source: TFLink, small-scale evidence

Targets (22):
- Anxa1 (annexin A1): inferred by curator [TRED]; PMID 17202159
- Ccng1 (cyclin G1): inferred by curator [TRED]; PMID 17202159
- Ccng2 (cyclin G2): inferred by curator [TRED]; PMID 17202159
- Cd47 (CD47 antigen (Rh-related antigen, integrin-associated signal transducer)): inferred by curator [TRED]; PMID 17202159
- Ctsl (cathepsin L): inferred by curator [TRED]; PMID 17202159
- Epha2 (Eph receptor A2): inferred by curator [TRRUST]; inferred by curator [TRED]; PMID 9733765, 29087512, 17202159
- Erf (Ets2 repressor factor): inferred by curator [TRED]; PMID 17202159
- Etf1 (eukaryotic translation termination factor 1): inferred by curator [TRED]; PMID 17202159
- Gad1 (glutamate decarboxylase 1): inferred by curator [TRED]; PMID 17202159
- Gcm1 (glial cells missing homolog 1): inferred by curator [TRED]; PMID 17202159
- Gcm2 (glial cells missing homolog 2): inferred by curator [TRED]; PMID 17202159
- Hoxb1 (homeobox B1): inferred by curator [TRED]; PMID 17202159
- Hoxb2 (homeobox B2): inferred by curator [TRED]; PMID 17202159
- Itga8 (integrin alpha 8): inferred by curator [TRED]; PMID 17202159
- L1cam (L1 cell adhesion molecule): inferred by curator [TRED]; PMID 17202159
- Myl1 (myosin, light polypeptide 1): inferred by curator [TRED]; PMID 17202159
- Ncam1 (neural cell adhesion molecule 1): inferred by curator [TRED]; PMID 17202159
- Nkx2-5 (NK2 homeobox 5): inferred by curator [TRED]; PMID 17202159
- Pax3 (paired box 3): inferred by curator [TRED]; PMID 17202159
- Pdgfa (platelet derived growth factor, alpha): inferred by curator [TRED]; PMID 17202159
- Ren1 (renin 1 structural): inferred by curator [TRED]; PMID 17202159
- Zkscan8 (zinc finger with KRAB and SCAN domains 8): inferred by curator [TRED]; PMID 17202159
